Organism: Homo sapiens
Source: miEAA, miRTarBase mature

microRNAs (2):
hsa-miR-615-3p hsa-miR-18a-3p

microRNA set: ZC3H3
